spliceosomal snRNP assembly (GO:0000387)
Caenorhabditis elegans, WormEnrichr library Coexpression Predicted GO Biological Process 2018

Set type: genes predicted for the term from their co-expression with genes already linked to it

Genes (131):
act-2, apc-11, ari-1.2, arv-1, asd-1, ash-2, baf-1, bir-1, brc-1, bub-3, bud-31, cdk-1, cdl-1, cec-4, ced-9, cfim-1, chaf-1, chk-1, cks-1, copz-1, cpf-2, crn-1, csc-1, csn-5, cyb-1,
cyb-3, cyk-4, cyn-10, cyn-12, dad-1, dhfr-1, dlc-1, dpff-1, dpy-30, dscc-1, dss-1, efl-1, elof-1, eme-1, F22B5.10, F49C12.11, F56F11.4, fkb-2, fndc-1, gfl-1, hda-3, hel-1, his-72, hpl-2, hrpa-1,
hsb-1, kbp-1, kbp-2, kin-10, kle-2, lgg-3, lin-37, lin-53, lin-54, lin-65, lsm-1, lsm-3, lsm-5, mag-1, mdf-2, mdt-18, mdt-19, mei-1, mis-12, mog-2, mrg-1, ned-8, npp-18, pbrm-1, pcn-1,
pig-1, pmlr-1, pola-1, pph-6, rad-23, ran-1, rbm-22, rbx-1, repo-1, rfc-2, rfc-3, rnp-2, rnp-3, rnp-4, rnp-7, rpa-2, rpb-7, rsp-2, rsp-4, rsp-6, rsp-8, sam-4, saps-1, sas-6, set-1,
sex-1, sftb-6, skp-1, smo-1, snfc-5, snr-1, snr-2, snr-3, snr-4, snr-5, snr-6, snrp-3, snu-13, spcs-2, ssup-72, sur-6, sut-6, swan-1, T19H12.2, taf-10, tba-1, thk-1, tipn-1, ubc-16, ubc-18,
ubc-3, ubc-9, ung-1, Y48A6B.3, Y57E12AL.6, zen-4
